Disease: Phrynoderma
Species: Homo sapiens
Database: DisGeNET, all sources
UMLS: C0334013
Class: Disease or Syndrome

Score 0.1 to 0.3 (16):
- MBTPS2 (membrane bound transcription factor peptidase, site 2)
- COL6A1 (collagen type VI alpha 1 chain)
- COL6A2 (collagen type VI alpha 2 chain)
- COL6A3 (collagen type VI alpha 3 chain)
- COL12A1 (collagen type XII alpha 1 chain)
- KRT16 (keratin 16)
- KRT81 (keratin 81)
- KRT83 (keratin 83)
- KRT86 (keratin 86)
- TARS1 (threonyl-tRNA synthetase 1)
- TRIP4 (thyroid hormone receptor interactor 4)
- NLRP1 (NLR family pyrin domain containing 1)
- POFUT1 (protein O-fucosyltransferase 1)
- FKBP14 (FKBP prolyl isomerase 14)
- PSENEN (presenilin enhancer, gamma-secretase subunit)
- DSG4 (desmoglein 4)

Score below 0.1, mostly text-mined (3):
- DSP (desmoplakin)
- KRT6A (keratin 6A)
- KRT17 (keratin 17)
